Hepatitis A
Homo sapiens, Enrichr library DisGeNET

Set type: genes associated with a disease
Resource: https://www.disgenet.org

Genes (260):
SEPTIN4, ABCB1, ABCB5, ABCB6, ABCC2, ACTB, ADIPOQ, AFP, AGT, AHR, AIF1, AIRE, AKR1D1, ALB, AMELY, APBA2, APC, APOA2, APOB, ARHGAP24, ARHGEF5, ATG7, BBC3, BCL2, BMP2,
BRCA1, CASP3, CASP8, CCL16, CCL4, CCL4L1, CCL4L2, CD177, CD1D, CD4, CD68, CD99, CDKN1A, CDKN2A, CDR3, CDSN, CETN1, CLOCK, CLQTL1, COX8A, CR1, CRLF1, CRNKL1, CRP, CTLA4,
CXCL10, CXCL2, CXCL8, CYP19A1, CYP27A1, CYP2B6, CYP2C19, CYP2D6, CYP2E1, DDX3X, DDX56, DLAT, DMBT1, ECHS1, EMB, EPHA1, EPHX1, ERVK-11, ERVK-19, ERVK-20, ERVK-6, ERVK-9, ERVW-1, ESM1, ESR1,
EXT1, F10, F8, F9, FAS, FASLG, FGL2, FUT8, GNE, GPT, GSPT1, GSTK1, GSTM1, GSTP1, GSTT1, GZMB, HAS1, HAS3, HAVCR1, HBE1, HFE, HGF, HLA-A, HLA-C, HLA-DRB1,
HLA-G, HMGB1, HNRNPA1, HNRNPA2B1, HPGDS, HYCC1, ICOS, IDH1, IDH2, IFIH1, IFNA1, IFNA13, IFNB1, IFNG, IFNL1, IFNL3, IGF2R, IGFBP7, IKBKG, IL10, IL11, IL17A, IL17D, IL18, IL18BP,
IL1B, IL2, IL22, IL2RA, IL33, IL37, IL4, IL5, IRS1, ITGAM, JUN, JUNB, KIF1B, KLHL1, KLRB1, KNG1, KRAS, KRT18, LDLR, LEF1, LEP, LEPR, LGALS1, LINC01194, LOC105369230,
LPAL2, LTBR, MARCKS, MDM2, MGMT, MICA, MIR122, MIR146A, MIR210, MIR602, MIR7-3HG, MIXL1, MLH1, MSC, MSD, MTHFR, MYC, MYCN, MYOM2, NAMPT, NAT2, NCAM1, NFKB1, NOD2, NOS2,
NR3C2, NTSR1, NUP88, OGG1, OPN1SW, OPRM1, PAEP, PARP1, PCNA, PCSK1, PDCD1, PDLIM5, PIGR, PKD2L1, PLP2, PML, POTEF, PROM1, PSMB9, PTGES, PTGS2, RARB, RASSF1, RBM45, REG1A,
REXO1L1P, RIPK1, RIPK3, RIT2, RNASEL, RO60, ROBO1, RRM2, S100A8, SARS1, SDF4, SERPINA13P, SERPINA7, SERPINB3, SERPINB4, SETBP1, SIRT1, SLC12A9, SLC17A5, SLCO1B1, SLCO6A1, SMARCAL1, SOCS1, SOCS3, SON,
SPDYA, SPP1, STAT3, SYCE1L, TBCA, TBX21, TERT, TFRC, TGFA, TGFB1, TGFB2, THRA, TIMELESS, TIPARP, TIPE2, TLR2, TLR7, TLR9, TMSB4X, TNF, TNFRSF9, TNFSF10, TP53, TP73, TSLP,
TTR, TXN, UROD, VASN, VCAN, VIPR1, VPS4A, VTCN1, VTN, XRCC1
